Organism: Rattus norvegicus
Source: Gene Ontology annotations
Aspect: biological process
Evidence codes: IDA direct assay; IEA electronic annotation; ISO sequence orthology; ISS sequence or structural similarity

Genes annotated directly (4):
- Camp (cathelicidin antimicrobial peptide): involved in, IDA PMID:24990383
- Card9 (caspase recruitment domain family, member 9): involved in, ISS; IEA; ISO
- Fcer1a (Fc epsilon receptor Ia): acts upstream of or within, ISO
- Syk (spleen associated tyrosine kinase): acts upstream of or within, ISO

Genes annotated directly: involved in, IEA; ISO (5):
- Tlr9 (toll-like receptor 9)
- Rig1 (RNA sensor RIG-1)
- Il12b (interleukin 12B)
- Il23a (interleukin 23 subunit alpha)
- Isl1 (ISL LIM homeobox 1)

Genes annotated directly: involved in, ISO (4):
- Il1b (interleukin 1 beta)
- Paep (progestagen associated endometrial protein)
- Il18 (interleukin 18)
- Il17d (interleukin 17D)

GO term: positive regulation of granulocyte macrophage colony-stimulating factor production
Any process that activates or increases the frequency, rate, or extent of granulocyte macrophage colony-stimulating factor production.
Identifier: GO:0032725
Synonyms: positive regulation of GM-CSF production; positive regulation of granulocyte macrophage colony stimulating factor production; up regulation of granulocyte macrophage colony-stimulating factor production; up-regulation of granulocyte macrophage colony-stimulating factor production; upregulation of granulocyte macrophage colony-stimulating factor production
Parent terms: is a positive regulation of cytokine production; is a regulation of granulocyte macrophage colony-stimulating factor production; is a positive regulation of protein metabolic process
Regulates: positively regulates granulocyte macrophage colony-stimulating factor production
